Gene list: Anemia
Species: Homo sapiens
Database: Enrichr library DisGeNET
Set type: genes associated with a disease
Resource: https://www.disgenet.org

Genes (489):
STEAP3 FECH HELLS ABCB1 IL1RN RTEL1 FGF23 BMP6 MET ATG7 NCKIPSD CHI3L1 RNASE3 COQ2 NHP2 NFE2L2 SEC61A1 KIF23 ALAS2 NME1 CHEK1 LCN2 EMB COL17A1 CD36
SFTPA1 ZBTB24 ALB GBA1 LYRM7 SOD1 CFH SLC7A7 SLCO1B3 FCGR2A NCAM1 TINF2 ACE FERMT3 TTC7A RPS10 LYST PMCH SBDS LARS1 LTF IFNA2 DKC1 TNFSF10 IL3
CCL5 RPS19 SLC25A5 CD38 CXCR1 THAS GSTT1 TP53BP1 MPL IL12B CCL3L1 CDCA7 ITGA2B TMEM67 CDA VEGFA TYMS COX4I2 MPIG6B HMOX1 TFRC TCL1B ADGRE1 NOS2 FANCD2
IL17RD SMAD4 AK3 THY1 TNFRSF11A DNAJC21 HBG2 PDGFRB PCCA ISL1 SCLY COA7 ATP5IF1 CAV1 TF SLC4A1 EFL1 AK2 LGALS3BP CDKN2A FLOT2 CDKN1B MMAA CAD FANCA
LAMB3 HIF1A XIAP GABPA COA5 LHX2 CP CDC25A BCL11A RPL27 ITGB3 TERC OAS1 ACAD8 IL23A RAG1 SLC29A1 BRIP1 TMPRSS6 HFE LTA VPS33A SET FHIT CD55
CASZ1 TLR3 ERCC1 TBCE SLC28A3 ABCA1 BCL2 TOP1 TP53 RPS7 LRPAP1 SOAT1 PPARA EPHX1 ERVK-20 COX20 PPOX MIR144 COX10 EGFR KRT14 RPL26 RPS27 FTMT YARS2
SLC11A2 PLEC FCGR3A TET2 H2BC11 NOS3 SF3B1 IL1A TLR4 IGF2 KRT7 PAEP DNASE1 ITK AIF1 PDGFB MTRR ABL1 CSF3 CRP EPO MECOM CASR B3GLCT FCGR3B
TFAP2A SETD2 ATP5F1E IGF1 IFNL3 ERCC6L2 PTEN BCL10 PEPD APOA5 CACNA2D3 VDR VHL DNMT3B LPIN2 IL18 LEP IGHV3OR16-7 KRT20 PARN MUC1 AHI1 FGF2 INTS4 STAT3
PGAM1 JAK1 GPI IL10 ACVRL1 ABO ORAI1 GATA1 COX6B1 CAV2 RAG2 DCLRE1C LOC102723407 TNFRSF1A TACO1 LCK GSTP1 NOS1 AKR1C4 ATG5 IL4 SPRR2C SCO1 HBA2 SLC17A5
LAMC2 ADAMTS13 FANCC RUNX1 FANCE WNT3 ACD AIRE MAD2L2 AASS BMPER CD34 CDR1 ERVW-1 JAK2 TLR1 IFNA13 IL1B FAM111A CDK6 ERBB2 ENG DMTN CCR7 HEPH
CIB1 CYP2C8 ENPP1 TNFRSF1B COL18A1 FMO3 APOA1 ATP7B SLX4 IFNG ZC3H12A ITGB4 FASTKD2 VPS45 PKLR F9 G6PC3 IL12A PGK1 EPCAM ICAM1 PAFAH1B1 NFE2 RHD USB1
ADD2 BIRC3 CTC1 SLC2A1 SRP54 MMAB WNT1 EPOR CDR3 SLC46A1 IFNAR1 PRKACG TALDO1 SRC MTHFR INTS1 CLEC11A MLX RARS1 ALPL ARL6IP5 CCL2 EPAS1 RN7SL263P GLRX5
PRF1 MARS1 RHOC FANCL CLCN7 CCND1 PUS1 TLR9 SH2D1A STAT1 HLA-B KLF1 GCLC SLC25A38 PFKM OR10A4 SCARB2 WRAP53 RBM8A CD59 ABCB7 ETV6 NHEJ1 HBG1 GLA
PNPO MBL2 IL17RE SEC23B PCAT2 PET100 TRNT1 GPT UMPS TERT RUNX1T1 ABCD4 PGF PARP1 SLC12A9 CXCL10 CHMP2B NAT2 G6PD BCR HP COA8 IL15 SNX10 AQP1
ERVK-18 FANCM BCL6 FASLG LAMA3 MIF SLC11A1 IFNA8 TRBV20OR9-2 ELANE PON1 CTLA4 TAL1 HAMP YWHAE COL7A1 UBE2T TCL1A NUP98 MIR146A AR NPHP4 ZBTB20 GAS6 PCCB
IDUA PRL STING1 MALT1 AHSP FOXP1 IFT140 CXCL8 IL23R SKAP1-AS2 FABP1 PCAT1 GSR SLC28A2 TCIRG1 SPTA1 SLU7 TNFRSF10A CALR AICDA EBAG9 EPB42 TBXAS1 IL12RB1 IFNA1
SLC40A1 IGHV3-69-1 REN HBB AGXT PPARGC1A IL6 HGF SLC25A37 CDK5RAP2 ASPG DMRT1 SOD2 FANCG APOH ITPA UGT1A1 ALAD H2AX IGH THRA RTN3 ATP2B4 SIPA1 DCAF7
KIT GPX1 IREB2 NPHP1 SARS2 MT-TN ACTN4 CA2 RPS14 ACR HPRT1 AQP3 NOP10 KDR BPIFA4P BOC TNF GDF15 COX14 CSF2 ZFPM1 PTH VWF STIM1 CUX1
FANCB TFR2 PTPN6 EGLN1 ATP7A HOXD13 PSAP B2M LIPA NLRC4 AGT PDLIM5 IL2 SAMHD1 WNT2 CRIPT SMARCAL1 NRTN F11 NLRP3 EGR1 KRAS TNFSF11 MS4A1 UBR1
BMP4 NPC1 CASP3 MT-TS1 TSPYL2 CDKN1A IL17A CDAN1 HK1 ALOX5 HBA1 DNASE2 LUC7L BMPR1A
